Set: porphyrin-containing compound metabolic process
Species: Homo sapiens
Database: Harmonizome dataset GO Biological Process Annotations 2015
Description: The chemical reactions and pathways involving any member of a large group of derivatives or analogs of porphyrin. Porphyrins consists of a ring of four pyrrole nuclei linked each to the next at their alpha positions through a methine group. (Gene Ontology, GO_0006778)
Link: http://amigo.geneontology.org/amigo/term/GO:0006778
Set type: biological process

Genes (39):
- ABCB6 (ATP binding cassette subfamily B member 6 (LAN blood group))
- ALAD (aminolevulinate dehydratase)
- ALAS1 (5'-aminolevulinate synthase 1)
- ALAS2 (5'-aminolevulinate synthase 2)
- AMBP (alpha-1-microglobulin/bikunin precursor)
- ANK1 (ankyrin 1)
- ATP5IF1 (ATP synthase inhibitory factor subunit 1)
- BDH2 (3-hydroxybutyrate dehydrogenase 2)
- BLVRA (biliverdin reductase A)
- BLVRB (biliverdin reductase B)
- COX10 (cytochrome c oxidase assembly factor heme A:farnesyltransferase COX10)
- COX15 (cytochrome c oxidase assembly factor COX15)
- CPOX (coproporphyrinogen oxidase)
- CYP1A1 (cytochrome P450 family 1 subfamily A member 1)
- CYP1A2 (cytochrome P450 family 1 subfamily A member 2)
- EIF2AK1 (eukaryotic translation initiation factor 2 alpha kinase 1)
- FECH (ferrochelatase)
- FXN (frataxin)
- HMBS (hydroxymethylbilane synthase)
- HMOX1 (heme oxygenase 1)
- HMOX2 (heme oxygenase 2)
- HPX (hemopexin)
- IBA57 (iron-sulfur cluster assembly factor IBA57)
- IREB2 (iron responsive element binding protein 2)
- NFE2L1 (NFE2 like bZIP transcription factor 1)
- PPOX (protoporphyrinogen oxidase)
- RSAD1 (radical S-adenosyl methionine domain containing 1)
- SLC11A2 (solute carrier family 11 member 2)
- SLC25A38 (solute carrier family 25 member 38)
- SLC25A39 (solute carrier family 25 member 39)
- SPTA1 (spectrin alpha, erythrocytic 1)
- SPTB (spectrin beta, erythrocytic)
- SUCLA2 (succinate-CoA ligase ADP-forming subunit beta)
- TMEM14C (transmembrane protein 14C)
- TSPO (translocator protein)
- UGT1A1 (UDP glucuronosyltransferase family 1 member A1)
- UGT1A4 (UDP glucuronosyltransferase family 1 member A4)
- UROD (uroporphyrinogen decarboxylase)
- UROS (uroporphyrinogen III synthase)
